Set: Prelimbic area, layer 6b
Species: Mus musculus (genes given as human orthologs)
Database: Harmonizome dataset Allen Brain Atlas Adult Mouse Brain Tissue Gene Expression Profiles
Set type: tissue
Association: gene-tissue associations by differential expression of gene across tissues
Measurement: gene expression by in situ hybridization

High expression (887):
CRISP1, SLC15A4, FGF17, ADGRF1, PDE7A, CCDC12, YPEL1, SDK2, SYCE2, KLB, CADM4, KIAA1217, FANCD2, NMRAL1, COL12A1, HOXD4, SSBP3, IGSF21, SLA, RNASE12, TAS2R10, KRT80, FAM13C, SYT7, ARHGAP25,
POLR1C, TMEM63C, ADNP, TREML2, ISG20L2, CLDN12, TBC1D24, CLIC5, ZDHHC9, DYRK2, RGS11, KLHL42, DOC2A, GRIK3, ST6GAL2, LENG9, TMEM238, PIGH, HNRNPLL, UBE2E2, HS3ST2, PTGS1, YWHAE, EPHB6, SERINC2,
BUB1B, SASH3, GATA1, NPTX1, EPN2, OXLD1, NDST1, SIM1, TMC2, B3GALT2, RAI14, TEX10, CDON, TCAF1, AHR, ROGDI, CPE, EIF4A1, SLC2A9, NT5C3A, MDGA2, COL6A6, KCTD20, MMP16, DLC1,
TSGA10IP, SLC35F1, IMP4, CPXCR1, FMN2, CHSY3, RPRM, RXFP2, CSGALNACT1, CD22, TLE4, INPPL1, RYR2, MEFV, FAM131B, SNAP25, C1orf50, PGPEP1L, ACTR6, GTF3C1, OTOA, TMEM50A, SEPTIN7, HPCAL4, WWOX,
CEMIP2, LYPD8, DTX4, TM4SF5, TBR1, WNT10A, CWH43, CCN2, OCEL1, TMEM74, PPID, TEDC1, CFAP251, NTAQ1, HIVEP1, WASF3, SCAMP5, CDH11, ALDH1B1, HERC4, WDR1, JUP, REG4, RAB26, LSP1,
GPR82, PRRT3, SNUPN, CPLX3, NCALD, ASB7, PSIP1, SMAP1, BACE1, KCNIP3, SIGIRR, SGMS1, FAM163B, FOXM1, RASAL1, SFT2D1, TMEM40, GALNT14, SLC6A13, MTR, UXT, ANXA7, SLC6A18, GNG12, PER3,
SNX13, LRFN2, PTPRU, OC90, OR1L6, RPL7L1, PTH, PLEKHA8, RNF133, PRNP, PBLD, SLC35F4, COMMD4, BMP3, PRSS12, ME3, PTK2, PSMB10, C8orf58, C8orf34, DTWD2, CTCF, CDK8, SLC35B1, PSMD2,
NSD3, KCTD17, SEMA5A, KAT7, CHRNA5, CHD9, GGPS1, PCDHB2, SLC39A11, ITSN2, DACT1, SLC1A2, SPACA4, CORT, SLC25A34, SUB1, WDR12, THSD7B, OGFRL1, CCDC134, GPR55, SAMD12, BRME1, SEPTIN2, STK32C,
HSPA4, MED11, FCHSD1, CNTN1, SLC35F5, UBE2K, PIP4K2C, KLHDC3, HK1, SMIM23, GPR139, DYNLL1, FAM124A, YY1, NDUFC2, SPATA33, CCDC185, SNCA, NCAPG2, LYPD5, SRR, PCLO, MPHOSPH9, PIANP, USH2A,
CXCR4, PCDHGB1, GPR19, SYNJ1, CWC25, NUDT3, WDR47, SLC2A6, PODN, MARS2, DNMT3L, PEX7, B3GAT1, PAK5, MAPK11, ZNF287, SPON1, USP46, COL5A1, STK25, PRSS35, ESF1, ME1, PTP4A1, RUBCN,
CYB5A, ASIC2, FXYD7, PRICKLE1, STMN1, METTL9, RBBP9, FBLN2, HNRNPH2, GPM6A, SGTB, ROPN1L, DYNLT5, RNASEL, FAR1, TSN, USP35, RAB11B, ANKMY1, CEP192, OR1M1, ZNF488, NASP, CCL5, RAPGEF1,
HDAC4, RUNX2, OSTN, ADGRL1, MSL3, RNASE11, NMT1, PFKM, TMTC2, GLI1, NHLRC3, ZFP2, SLC30A5, CHST3, SEPTIN5, P4HA1, AMN1, TMEM178A, TANC2, PCDHA12, ASAP2, PLCL2, ADGRG6, VPS13A, CSMD1,
DKK3, FRMPD4, IGF1R, EID1, HDAC10, NDUFB9, GPR20, LDHC, THBS2, RMDN1, USP34, HNMT, PCDHA6, TLR2, SEPTIN3, OSTM1, FPGS, MAP2K4, MS4A2, ABCB10, LIN52, CIPC, ITGA7, PCDHA9, RNPEP,
MYL4, PCDHA3, ORC6, MTERF2, CLCF1, ZNF658, MMP17, KIAA0319, SYT5, APBA2, HMMR, TP53INP1, RELL1, MAP10, ADRA1A, SEMA5B, SULF2, AFDN, MAP1B, TSC2, PIK3R1, ADAMTS16, NEIL2, TMEM151A, ATP2B4,
DERL2, RPS6KA3, CDH18, PCDHA5, JAM3, ATP6V0D1, WDR4, EZH2, CETN1, STX18, SNW1, PPFIA3, TRPV1, ARF3, PTGES, NPY, OR1Q1, DENND4B, PDGFC, SLC35F3, ATL1, EDC4, STARD6, GRM3, SCAI,
ADD1, CENPE, GPR176, COXFA4L3, MAP3K10, SDK1, TTC9B, CDCA2, POLR2F, DENND6A, KREMEN1, CACNA1D, USF2, SCN10A, C4orf46, VHL, BRI3, PCDHA11, GDPD4, NEURL1B, MLST8, LSS, HSPA2, TNPO2, NEDD9,
SEPTIN12, CIC, ST3GAL1, AAMP, CNIH2, PRSS33, SYN1, DNAH14, CDC42BPG, TMCO5A, ITGAD, MFN2, CHIC2, SLC22A1, GPATCH11, PPP2R1A, CUTC, COL23A1, FRRS1L, ALDH3A1, ZFYVE21, SAMD8, FOSB, KCNJ6, FGF2,
MSL1, FXYD5, ATP13A1, LDHA, VPS4B, OR6A2, PCDHA4, UCHL1, ZNF365, ORC4, SAA2-SAA4, RILPL2, BORCS7, ANKRD27, AKT3, EMC3, CCK, DOK5, UBN1, SEC24D, LUC7L3, NGF, RNF186, ROS1, SCG3,
PNRC1, MPEG1, TKTL1, CRY1, TRIM40, TGFB1I1, ZER1, CENPB, ADCY1, SACK1B, ADAM10, KHDRBS3, ADAMTS18, DIP2B, IRF6, KCNMB4, USP7, TRIM35, MB, DNM1, FOXD4, SATB2, DMRT1, CASC3, TSHR,
CPSF4L, COL4A4, MECP2, NCAM2, TANGO2, ZC3H12D, OLFM1, C2CD5, GRM8, SIRPA, MARCHF6, ARHGDIA, ZNF189, LTO1, TPR, SLC25A22, IL17RA, SLC25A13, CD2BP2, AFG1L, MAP6, PDPK1, RPTOR, ZBTB38, CNRIP1,
CLCA4, MAP1LC3A, ARHGAP44, ZNF326, E2F5, SREBF2, RAP1B, OR8I2, TCP1, SPOCK1, ARHGAP23, TRMT61A, SYT16, NT5C, PPP3CB, SLC22A25, GRB2, RHOT2, CDKL3, SYNGR4, PPP1R37, IRF2BPL, RHOU, LYPD6, LRP1B,
SLC25A44, CABIN1, GRK6, AHRR, KIF20A, SV2B, LRIF1, ALG10, DUSP7, VAMP2, PGC, RTP2, SLC39A2, PARP4, TACR2, DNTTIP1, CEBPD, CTC1, SH3GL3, BRK1, RFTN2, TRUB2, CXCL12, RASL11A, TMEM150A,
ARHGAP21, HPSE2, CRYL1, OR5AR1, INCA1, KLF10, SLC26A1, LSM11, ASAP1, OTUB2, CRKL, FIGLA, MOB1A, SNAI3, FHL2, NOPCHAP1, AP2S1, KRT7, METTL3, STXBP2, METTL5, LRP4, EGLN3, DPY19L1, SPRR3,
DCUN1D3, CASP6, MTDH, DDX19B, MPZL1, UNC13A, PDE8A, FFAR3, ANKH, ATP23, COASY, NEB, AFG2A, IQCE, PTPRH, RAB3IP, MBIP, MAU2, ADAM18, MYRF, SULF1, METTL27, GMPR, PSPN, ZNF277,
TLE1, LRRC57, SORCS3, FANCL, CDK1, ARNT2, HPRT1, TTLL10, CSNK2A1, SSTR4, WDCP, NPTX2, PHACTR1, CDC25C, CYTH4, OR13G1, CDK13, ABI2, IREB2, TAF12, KLF13, MIXL1, PI4K2B, PRRC1, OTUD4,
HTATIP2, RPS6KL1, NALCN, TMPRSS7, LOC646862, CHD1, ELP5, MAGEH1, DIXDC1, LANCL2, CDIPT, PRKAG2, RASSF10, RIBC2, INTS14, XPO5, TMEM132A, SLC50A1, PDE1A, SMNDC1, LIMCH1, ATP6V0C, CELSR2, ZNF655, SLF2,
SPN, CDH2, TRIM44, SCN4A, HIVEP3, BMERB1, JMY, CD69, RAPH1, AGRP, PI4KA, KDM8, PIERCE1, ABCB7, PPP6R1, UBALD1, IPO5, MPHOSPH10, JCAD, ITGA5, ADORA1, C1S, SGCZ, PSD3, STIM2,
GPC2, PUM1, STK40, DNHD1, AGXT2, ATXN1, NPLOC4, SLC17A4, EXOC7, TMED1, GART, CHIT1, PALM3, ACMSD, TMEM64, LONP1, RCCD1, DLG2, WASF1, DHX57, CPA6, NPAS3, STXBP3, SLC49A4, SFXN3,
SPAST, FYB2, SLC30A1, OR13C8, CHMP2B, TNFRSF8, NFIB, UBQLN2, EXOC1, KLHL20, ARNT, NXT1, SEL1L3, PXMP4, MPP7, RNF24, SEPHS1, GNB1, ZFPM2, GSTM3, ZBTB49, POPDC2, PTPRT, SH3GL2, SPSB1,
PDCD1LG2, P3H2, CD47, UAP1, ZIC4, TPX2, RTN3, PLAUR, ZFAT, PHRF1, S100A6, RMND5B, NEUROD6, TSPAN5, GRK3, MOCS3, CCDC80, CDC27, PRKCE, MVD, NCSTN, SLC4A10, PPM1K, FAM171B, TMEM52B,
SP8, ADH5, ABCD1, N4BP3, ADGRF4, RTL6, ABCB11, C20orf173, AGPAT4, SOX8, DMRTA1, ADRA2C, STX6, RAB3A, AP2A2, COL6A1, ERBB3, SLC8B1, CCDC154, QTRT1, XPNPEP2, NETO2, C2orf69, PLXNB3, IDE,
WDR19, NUMBL, BCL10, OR10S1, KLF9, CA13, UFL1, RALA, CRYM, MGA, RPL5, NGRN, PHETA2, RBM17, CENPH, NDOR1, PPP1CB, WSB2, SH3BGRL3, IBA57, INSIG2, BLOC1S4, NFATC1, TRIM8, FBXW9,
SYNJ2, KCNK5, VSIG10L, ARK2C, CPSF4, CDH10, MAP3K5, MTPN, MYO5A, CEP89, PGAM5, RYR3, STRN4, LYST, PPIL4, ICA1, RNF10, LHX4, ATXN10, KRT16, LEO1, CTPS1, VPS45, ZFP3, RASL10A,
RPL7, LRP11, CD79B, TOP2A, COX15, LACTB2, BRINP2, UBE2B, H2BW2, SYT12, ZSCAN10, BLTP1, TYROBP, NUDT11, SLC25A53, RC3H1, BEX1, NEUROG3, GABRR2, ETV5, DOCK2, COBLL1, MAP2K3, PPP6C, ATP6AP2,
MALL, CPB2, PTP4A3, VPS51, RAB22A, GP1BB, MPDZ, NYAP1, NCK2, LARGE1, TMA7, CACNB1, GRPEL2, IRF4, SLC25A43, SEMA4F, KLF14, G2E3, ALX4, DICER1, PRPF18, FYRD1, ERICH6, FLT3LG, CYB5R2,
KLK9, BBS1, WNT5B, WDR64, CLDN4, CCND2, RNF141, CDK18, FXYD6, RTN1, LIN7C, TRAK2

Low expression (622):
SSC4D, ICE2, DPY19L4, COA4, SLC9A3, RREB1, GCAT, MPP4, ARHGAP9, HLCS, SECTM1, PARD3, RTL4, PRELP, GINS4, DOK7, CFAP43, IL2RB, OR13D1, ZC3H12C, AEBP1, PRRG4, ANGPT1, RAB17, LIM2,
LIAS, RAB27A, KCNE2, PROC, PANX3, EPHX1, BMP6, TSTD1, DMC1, SRGAP1, ATP8B2, POU4F3, RNASE6, AADAC, ANGPT2, SLC41A3, GSTM4, NID2, PLA2G7, SNX27, GBP4, SYNE1, VARS2, TREML1, UNC13D,
NOTO, TMCO4, LDOC1, SCNN1A, RPA2, GPCPD1, SINHCAF, ZNF175, NSG1, TMPRSS11D, TEFM, CUX2, SARDH, TSPAN9, GIMAP6, PACRGL, KPTN, PLAC1, PHACTR2, CCDC169-SOHLH2, ABCA12, FRG1, NUTF2, WFDC8, LSMEM1,
ERCC6L, MIDEAS, IL10RB, TMPRSS6, SDCBP2, TM4SF4, TNS4, MAP3K11, SHMT2, CD36, TRIM31, CBR1, PFKFB1, ARHGAP17, ZNF616, STPG4, SLC26A6, GPR141, TARM1, FBXO44, RAB43, NLRP5, CCN5, OR4M1, NME4,
MGP, RBM47, SNRK, UPP2, LAX1, FKTN, SMTNL2, C8B, DSE, UBE2F, UBXN1, TAS2R42, PPP1R3B, TAF2, CLEC6A, RILP, TRABD, PKD2L1, FAT1, LOXL4, BTBD9, GFI1B, KCTD19, UBQLNL, PRR5,
VWA5B1, ITIH5, RGL3, CLDN10, RCL1, CD274, FUNDC2, DPF3, PHKB, DCDC2, PATL2, ICAM4, APOBR, ZBBX, MLXIPL, EIF3G, CWC22, CASTOR1, HSD17B1, ATL3, TTLL3, INO80D, PRLR, DHRS9, CACNA1S,
ANKUB1, SLC5A6, CDH22, CARD9, SLC39A12, DTNBP1, DDX60, SRXN1, AMBN, LPAR3, CYSRT1, IDO1, PPM1L, SEC16A, SMO, RENBP, HSPG2, SLC25A37, CCDC136, ANKRD16, LCP1, JUND, F10, RBPMS2, ZIC2,
CDC73, DUSP13B, SDC4, PLAAT3, ALDH9A1, SLC4A3, BIRC7, PRDM16, USP51, SHANK2, LIN9, LEMD2, NYNRIN, LRRC49, NEK4, ASF1B, LRRC42, MANBA, VAMP1, CACNB2, HDC, IDH3G, SDHAF3, CCRL2, CBY3,
NAGA, MTBP, ATP6V1C1, NOP53, GABRA6, CNTNAP2, RIT2, BTBD3, LASP1, KIF23, PHF1, RCAN3, YIPF6, ITIH2, TRAF3IP3, ANK1, ATF3, NAXE, C3, PRMT7, ELOVL2, APOE, C19orf47, RNF115, FAM180A,
TMEM219, CEP162, UGT1A3, FAM120A, ATP1B2, COL5A3, CAND2, ARMH4, GALNT1, STON1, SOCS6, RSPO3, GLDN, CREB3L3, ZFP37, WDR46, FBF1, ZSWIM8, CPTP, TAFA5, C1QL2, SPRY1, C6orf15, AGFG2, DRC11,
PARVA, CACUL1, AKR1C4, CD8B, ISLR, ZNF521, OR51E1, COMMD5, FAM20C, HOXA5, ZNF598, EFEMP1, FMO4, SH2D1A, NFAM1, RNF185, GPR171, APOB, LAMA1, LMOD2, TMPRSS5, EML3, RAB3IL1, USP8, S100A3,
PDHA1, OGFOD3, DDRGK1, XKR8, MPPED2, FAM178B, RSPO4, L3MBTL3, SYCP3, SPTA1, CCDC85A, FIGN, INHBC, ARFIP1, SMCO2, AGMAT, ZNF446, MPHOSPH6, RPL12, GDPGP1, FGD5, ZDHHC21, ORAI1, SLCO4A1, OOSP2,
CGNL1, MEOX1, MRPL35, FLII, KCNJ16, NECTIN1, OR56A4, PLSCR3, TMEM38A, SDSL, MEF2B, COX18, KIRREL2, SLC25A33, PPARGC1B, ORC3, EID3, PIGC, SNRNP25, ZUP1, INPP5F, ABAT, SLC39A9, FHL1, PIGT,
PCBD1, TRIM26, KARS1, SHE, DYNLT2B, CIAO1, ANKRD35, FMOD, PINX1, NRG3, PNPO, APEH, LIAT1, CDKN3, CMTM3, CENPQ, MFRP, IHH, PPM1J, SLC35G1, TMEM207, MEPE, ITGB1BP2, NEK3, ZSCAN29,
DDX17, MRPL47, IGSF23, CHLSN, SLC9A1, NTNG1, MMP9, SLC12A5, RPTN, YOD1, FGFBP3, COPZ2, TRIM28, GJD4, ACAP1, LTB4R, VMO1, LOC102723903, TCIM, NSUN4, TMEM225, FBLN7, KRT8, CST9L, METTL21C,
LCTL, NR2E3, IRX1, DBP, PRR32, MSANTD1, TMX2, PITPNM1, NXN, POU2AF1, TPD52L2, GUCY2F, CRIPTO, RPL4, USP36, ISL1, SFT2D2, SMC1B, CFAP70, GPLD1, ADCY4, PACSIN2, SPON2, C4orf50, GPC6,
ABHD3, ENPP5, ESYT3, CER1, NDUFAF5, OR52B2, PSKH1, CATSPERB, NFKBIE, ABL1, TMEM41A, NEFH, CNTFR, EGFL6, SERPING1, CLTA, VWA3B, HAPLN2, CBLN4, SDF4, CCKAR, EPHA6, FASTKD4, GPR18, ALOX5,
HES7, COX4I1, EIF4A2, GALC, HMCES, ZFP69, SLC30A4, TAS2R13, GCKR, ADAM2, EFEMP2, HGSNAT, CNIH1, TSLIG3C, MED12L, DDIAS, UBLCP1, FAM174A, CATSPERG, AOX1, SERPINE2, DDO, PPOX, SLC6A14, ENTPD3,
ZNF519, NCDN, SUOX, PLEKHF2, HEG1, BDKRB1, PHYH, MLEC, GBP6, CLN3, HAUS8, MPDU1, IL7, C1orf35, PDE6B, TSKS, CCDC54, SGPP1, PRSS42P, PPCS, ADGRG3, RP1L1, VWA1, KCNA7, CCDC63,
SLC35G2, ZFHX4, GJA8, CYP2U1, TFB1M, HMCN1, SERPIND1, ATOSB, CCDC71L, RALB, ABRAXAS1, MAPKAPK2, ZIC1, SEPTIN6, SLC8A3, TMEM45B, FLT3, STMN4, DCAF4, PLLP, SLC27A2, KRTAP13-2, TRAPPC12, TMEM106A, SLC26A2,
SCFD2, RRAGB, NDFIP1, PSPC1, RPRD2, PPP2R5D, ADPGK, PDE6A, OAZ2, BIN1, SLC4A4, ANKRD9, KCNJ14, ANKRD6, RBP1, ARRDC1, BBC3, ADGB, VAT1L, ISOC1, RGS14, MICALL2, BTN1A1, LRRC66, MEDAG,
TMEM127, MRPL32, CUBN, DECR1, ICAM2, COMMD2, CAPRIN1, DBI, LRRC32, TRIM24, UBXN2A, DCPH1, POC1B, RHOD, SOX15, MORN3, ASPH, C5AR1, CCDC27, NUP43, APBB1, SPC24, NRTN, TRPC5, BPHL,
FBLN1, IFNK, DHX34, GRHPR, CCNE1, TSPO, KLRG2, VGLL4, SLC22A8, QRICH2, TMEM229A, HMOX2, PSMB7, CPLANE1, TNS2, COL15A1, PLA2G10, ANKRD23, VDR, GTF2A1L, MMEL1, TRAP1, WDFY2, NELL1, TARS1,
C6orf163, IMP3, CLCA1, TMEM205, FST, SYT9, LPIN3, LAMB2, RASA1, SASH1, ZDHHC20, PTGIS, RORA, UBL4B, ATP5MC1, CCT5, PLA2G4A, ERICH3, TERB2, DNAJC1, HMGCS2, ZNF585A, ELAPOR2, RANBP10, CST3,
EIF2B4, GPRIN2, ATP1A4, DGKK, NMUR2, KIZ, PRKD2, FAIM, CHPT1, FUNDC1, MED31, ZCWPW1, CCDC89, GABRA2, ANKRD34C, REEP3, KIF12, SEC16B, MLLT1, PTTG1IP, COG5, CRACR2B
